Organism: Candidozyma auris
Source: Gene Ontology annotations
Aspect: molecular function
Evidence codes: IEA electronic annotation

Genes annotated directly (1):
- CJI97_002308: enables, IEA

GO term: argininosuccinate lyase activity
Catalysis of the reaction: N-(L-arginino)succinate = fumarate + L-arginine.
Identifier: GO:0004056
Parent terms: is a amidine-lyase activity
